Organism: Homo sapiens
Source: Gene Ontology annotations
Aspect: biological process
Evidence codes: IDA direct assay; IMP mutant phenotype; TAS traceable author statement

Genes annotated directly (4):
- DMBT1 (deleted in malignant brain tumors 1): involved in, IDA in interaction with taxon 1303 PMID:11007786; IDA in interaction with taxon 1311 PMID:11007786; IDA in interaction with taxon 134262 PMID:11007786; IMP in interaction with taxon 1309 PMID:11007786; 3 more
- FGA (fibrinogen alpha chain): involved in, IDA PMID:24367264
- FGB (fibrinogen beta chain): involved in, IDA PMID:24367264
- RNASE3 (ribonuclease A family member 3): involved in, IDA in interaction with taxon 562 PMID:23992292

Shown not to apply (1):
- RNASE2 (ribonuclease A family member 2): involved in, IMP PMID:23992292

GO term: induction of bacterial agglutination
Any process in which infecting bacteria are clumped together by a host organism.
Identifier: GO:0043152
Parent terms: is a antibacterial humoral response
